phosphatidyltransferase activity
Escherichia coli K-12, Gene Ontology annotations

Catalysis of the reaction involving the transfer of a phosphatidate (otherwise known as diacylglycerol 3-phosphosphate) group.

Identifier: GO:0030572
Parent terms: is a phosphotransferase activity, for other substituted phosphate groups
Child terms with annotated genes: cardiolipin synthase activity (3); phosphatidylglycerol-phosphatidylethanolamine phosphatidyltransferase activity (1)
Aspect: molecular function
Evidence codes: IEA electronic annotation

Genes annotated directly (3):
- clsC (cardiolipin synthase C): enables, IEA
- clsB (cardiolipin synthase B): enables, IEA
- clsA (cardiolipin synthase A): enables, IEA
